Set: TWIST2
Species: Homo sapiens
Database: Harmonizome dataset Pathway Commons Protein-Protein Interactions
Description: twist family bHLH transcription factor 2. The protein encoded by this gene is a basic helix-loop-helix type transcription factor and shares similarity with Twist. This protein may inhibit osteoblast maturation and maintain cells in a preosteoblast phenotype during osteoblast development. This gene may be upregulated in certain cancers. Mutations in this gene cause focal facial dermal dysplasia 3, Setleis type. Two transcript variants encoding the same protein have been found. [provided by RefSeq, Apr 2014] (NCBI Entrez Gene Database, 117581)
Link: http://www.ncbi.nlm.nih.gov/gene/117581
Set type: interacting protein
Association: protein-protein associations from low-throughput or high-throughput protein-protein interaction data
Measurement: association by data aggregation

Genes (5):
- ETS2 (ETS proto-oncogene 2, transcription factor)
- MEF2C (myocyte enhancer factor 2C)
- SREBF1 (sterol regulatory element binding transcription factor 1)
- TP53 (tumor protein p53)
- TWIST1 (twist family bHLH transcription factor 1)
